Organism: Gallus gallus
Source: Gene Ontology annotations
Aspect: biological process
Evidence codes: IBA biological aspect of ancestor; IEA electronic annotation

Genes annotated directly (2):
- MCM6 (minichromosome maintenance complex component 6): involved in, IBA
- PCNA (proliferating cell nuclear antigen): involved in, IEA

Further genes annotated to more specific terms (11):
- BRCA2 (BRCA2, DNA repair associated)
- CDT1
- GINS1 (GINS complex subunit 1)
- LIG1 (DNA ligase 1)
- MCM2 (minichromosome maintenance complex component 2)
- MCM3 (minichromosome maintenance complex component 3)
- MCM4 (minichromosome maintenance complex component 4)
- POLA1 (DNA polymerase alpha 1, catalytic subunit)
- RAD51 (RAD51 recombinase)
- RECQL5 (RecQ like helicase 5)
- TK1 (thymidine kinase 1)

GO term: mitotic DNA replication
Any nuclear DNA replication that is involved in a mitotic cell cycle.
Identifier: GO:1902969
Synonyms: DNA replication involved in S phase involved in mitotic cell cycle; DNA replication involved in S-phase involved in mitotic cell cycle; mitotic cell cycle DNA replication; mitotic nuclear cell cycle DNA replication
Parent terms: is a nuclear DNA replication; is a mitotic cell cycle process
Child terms with annotated genes: mitotic DNA replication initiation (5); DNA strand elongation involved in mitotic DNA replication (1); mitotic pre-replicative complex assembly (1); Okazaki fragment processing involved in mitotic DNA replication (1); DNA synthesis involved in mitotic DNA replication (1); mitotic DNA replication maintenance of fidelity (2); mitotic DNA-templated DNA replication (1)
